Gene group: Had family protein phosphatases (HAD-PP)
Species: Drosophila melanogaster
Database: FlyBase gene groups
Identifier: FBgg0000261
Parent terms: subgroup of Protein phosphatases (PPASE)
Child terms with annotated genes: Eya family protein tyrosine phosphatases (EYA) (1); Ctd family protein serine/threonine phosphatases (CTD) (9)

Eya family protein tyrosine phosphatases (EYA) (1):
eya

Ctd family protein serine/threonine phosphatases (CTD) (9):
CG12078, CG8584, Dd, Fcp1, hzg, ttm2, ttm3, ttm50, Ublcp1
